Organism: Homo sapiens
Source: Enrichr library DepMap WG CRISPR Screens Sanger CellLines 2019
Set type: genes whose CRISPR knockout reduces the fitness of a cancer cell line
Resource: https://depmap.org/

Genes (174):
SRRM2, POTEG, TNP1, FMC1-LUC7L2, TAS2R19, PLA2G10, WAC, NFYB, MIXL1, FECH, DDX51, PIGY, MED26, RHOT1, NFYA, RAB6A, MMGT1, CFLAR, PSMG1, FAIM, VPS37A, S100G, YPEL5, WBP1, AMD1,
PRKAR1A, BAZ1B, DEFB106B, TOE1, ERCC6L, NOC4L, FTSJ3, RHOA, PALS2, BORA, ZC3H4, NUP58, AGR3, CRIPT, PTBP1, VHL, ACTR3C, NXF2, PICALM, PTMS, SPRR2G, ELOVL4, YWHAE, POLR2M, FAM91A1,
LCE2B, UBE2D2, SRP72, FAR2, UQCRH, LRRC37A3, GNAQ, EMC3, TMEM258, GMNN, PRP4K, MBTPS2, TM2D1, IMPDH2, ISCA1, YEATS4, INTS5, ST3GAL6, TTC19, EEF1G, CMIP, MTRF1L, WASL, TTF1, PKN2,
TCEAL7, SEC61B, ZC3H13, XRN1, WDR46, STN1, ZNF148, HNRNPA1, PSMC5, ASH2L, TFDP1, TPTE2, HNRNPF, BTBD7, EAPP, PNISR, CDK4, IPO7, TRIM37, PARL, UGT1A9, TRIM48, CLASRP, DDX17, MBTPS1,
PTP4A1, ACOX1, MED19, RPAIN, KRAS, CDH1, BUD13, YY1, HUWE1, NOP9, NASP, PRAMEF11, SNAP23, BRAT1, UBE2S, UROD, TFEC, TBL1XR1, GYPE, KAT5, SKA3, CENATAC, TRIM61, ZNF85, NDE1,
PTMA, WDR73, FOSL1, COX7C, CREBBP, KRTAP4-8, H2BC5, CCDC174, OGDH, TLK2, RAB14, USP18, PEX13, PAF1, SCAP, PDS5A, CMTR1, PPP1CA, WFDC9, VTI1B, C18orf32, BAP1, RTEL1, EMC7, EP400,
EIF2B1, PDCL2, PRAMEF22, OLA1, SNX25, UBE2N, KIF14, DAP, DEFB129, RFC1, WDR7, INS, METTL15, ING3, CCNB1, SVBP, CDC25B, LY75-CD302, FBXO11, ZNF429, RBM48, ARPC3, LENG8, TCERG1

Set: Panc 10.05
